Organism: Xenopus laevis
Source: Alliance of Genome Resources disease annotations
Evidence codes: IEA electronic annotation

Associated genes (2):
- traf7.L (TNF receptor associated factor 7 L homeolog): implicated via orthology, IEA based on TRAF7 (Hsa)
- traf7.S (TNF receptor associated factor 7 S homeolog): implicated via orthology, IEA based on TRAF7 (Hsa)

Disease: peritoneal mesothelioma
A peritoneum cancer that develops from cells of the mesothelium and is located in the peritoneum.
Identifier: DOID:1788
Synonyms: advanced malignant mesothelioma of peritoneum; advanced malignant peritoneal mesothelioma; malignant mesothelioma of peritoneum; malignant peritoneal mesothelioma
Parent terms: is a peritoneum cancer; is a malignant mesothelioma
